# Pho repressive complex - pho variant (PHORC)

Organism: Drosophila melanogaster
Source: FlyBase gene groups

Members (2):
- pho (pleiohomeotic)
- Sfmbt (Scm-related gene containing four mbt domains)

Identifier: FBgg0000289
Parent terms: subgroup of Polycomb group complexes (PCG-C)
